TG(18:3(6Z,9Z,12Z)/20:5(5Z,8Z,11Z,14Z,17Z)/20:2n6)
Homo sapiens, Harmonizome dataset HMDB Metabolites of Enzymes

Link: http://www.hmdb.ca/metabolites/HMDB53210
Set type: metabolite
Association: protein-metabolite associations by manual literature curation
Measurement: association by literature curation

Genes (34):
APOA1, APOA4, APOA5, APOB, APOC3, APOE, CD36, CEL, CES1, CETP, CPT1A, CPT1B, CPT2, DGAT1, DGAT2, LIPA, LIPC, LIPE, LIPF, LIPG, LPL, MGLL, MOGAT1, MOGAT2, MOGAT3,
MTTP, P4HB, PLB1, PNLIP, PNLIPRP1, PNLIPRP2, PNPLA3, PNPLA4, SLC27A1
